MP:0009719 reduced cerebellar foliation
Mus musculus, Enrichr library MGI Mammalian Phenotype 2017

Set type: genes associated with a phenotype

Genes (10):
Lmx1a, Gli2, Grid2, Khdrbs1, Rora, Ahi1, Zfp423, Met, Unc5c, Skor2
